Organism: Mus musculus
Source: miEAA, GO Annotations indirect mature

microRNAs (6):
mmu-miR-181a-5p, mmu-miR-15a-5p, mmu-miR-362-5p, mmu-miR-105, mmu-miR-149-5p, mmu-miR-301b-3p

microRNA set: epithelial fluid transport (GO:0042045)
